Organism: Mus musculus
Source: miEAA, GO Annotations indirect mature

microRNAs (31):
- mmu-miR-1191a
- mmu-miR-1264-3p
- mmu-miR-150-5p
- mmu-miR-17-5p
- mmu-miR-181a-5p
- mmu-miR-1892
- mmu-miR-1958
- mmu-miR-19b-3p
- mmu-miR-290a-5p
- mmu-miR-291a-5p
- mmu-miR-291b-5p
- mmu-miR-292a-5p
- mmu-miR-3069-5p
- mmu-miR-3087-3p
- mmu-miR-3110-5p
- mmu-miR-340-5p
- mmu-miR-3470b
- mmu-miR-362-5p
- mmu-miR-425-5p
- mmu-miR-490-3p
- mmu-miR-511-3p
- mmu-miR-5114
- mmu-miR-5120
- mmu-miR-5125
- mmu-miR-5127
- mmu-miR-5134-5p
- mmu-miR-694
- mmu-miR-758-3p
- mmu-miR-7b-5p
- mmu-miR-804
- mmu-miR-875-3p

microRNA set: multivesicular body membrane (GO:0032585)
